Factor: hda-1 (Histone deacetylase 1)
Species: Caenorhabditis elegans
Database: ChIP-Atlas target genes
Method: ChIP-seq peaks within 1 kb of the transcription start site, averaged over public experiments; at most 1,000 genes are listed

Genes ranked by mean peak score (1000):
tasp-1 rnf-113 K01G5.10 serp-1.1 tag-340 nhl-2 iff-2 F54C9.14 hsp-3 C15H9.5 klp-6 puf-9 atat-2 spat-3 B0284.3 cnk-1 swsn-7 epg-7 spc-1 trap-2 ile-2 cbp-1 trap-3 sec-61.B F46H5.2
aex-5 Y59A8B.24 F13C5.2 crt-1 atf-6 nlp-4 F59C6.18 Y39E4B.6 imp-2 enpl-1 bet-2 set-16 drr-2 ppm-2 eef-1A.2 rps-24 T07A9.14 drap-1 aagr-3 T24B8.3 eel-1 jtr-1 Y77E11A.7 ntl-2.1 dpy-23
sucl-1 ZK1248.17 H41C03.3 rps-28 Y41D4B.4 eelo-2 mog-4 pqn-87 madd-3 let-70 klc-1 atg-7 gmeb-1 C18B12.4 rpl-35 rpl-12 lin-54 tba-1 cox-5B ZC506.1 sms-2 arr-1 Y18D10A.4 T28D9.11 T28D9.1
set-21 rpl-7A tag-30 let-92 ech-2 nduf-2.2 dlc-1 pole-3 zip-2 sto-4 snr-4 exos-3 top-2 npp-3 otub-2 eat-16 lin-66 pqn-51 K11D12.14 kin-29 glit-1 dnj-14 sec-61.G F32D8.7 F32D8.13
cebp-1 ubc-6 aka-1 pkhm-2 myrf-1 pdi-6 met-1 C43E11.12 W09C5.12 egl-4 hsp-12.3 F38E11.9 meic-1 vha-12 T28B8.1 egl-30 C53H9.4 ztf-7 spcs-3 epn-1 K12H4.5 K12H4.3 C18B2.4 supr-1 dnj-28
lmp-1 maph-1.1 vps-39 F17E5.2 F22F1.3 Y105C5A.1 hat-1 M03C11.3 bmy-1 F09E5.11 C02F12.8 T13C5.6 C14F11.7 K08F11.1 nrde-2 atad-3 zfp-3 apa-2 snrp-40.1 F08G12.3 rpl-11.2 C24H10.2 hsp-60 Y22D7AL.10 mcrs-1
atp-1 sec-6 rpl-3 npr-23 cey-1 cnnm-2 R04E5.9 rpa-2 cdk-7 tub-2 Y71G12A.5 fbxa-83 K11D2.4 sec-15 C28G1.2 sld-2 larp-5 fbxl-1 rps-3A ifet-1 acs-13 ife-3 B0348.10 syd-2 Y57G11C.8
lsy-2 mai-2 B0546.4 eat-6 tag-115 cmtr-1 set-4 abcf-2 T27E9.2 twf-2 rpl-15 K11H12.8 K11H12.1 K12H4.6 selt-1.1 egg-5 coel-1 C04A11.5 rps-19 hsr-9 scpl-3 ndk-1 cert-1 nra-3 tbb-2
Y39B6A.43 pqn-39 K07C5.3 K07C5.13 mep-1 unc-112 pde-6 Y95B8A.6 cgh-1 C07H6.9 myrf-2 sup-37 B0205.9 unc-85 F20D12.12 unc-115 rfs-1 rab-7 mex-1 W03C9.5 erd-2.1 czw-1 gst-27 gst-26 prp-19
emb-1 K10D2.5 uggt-1 pqn-21 cye-1 tag-294 mrck-1 B0511.11 plrg-1 nhr-1 F02E9.5 rpl-41.2 rpl-41.1 gnrr-1 K02D10.8 mif-4 ipla-6 wshc-2 malt-1 ceh-38 mdt-26 ift-43 fut-3 rib-1 attf-2
F09G2.2 ska-3 rps-12 wip-1 larp-1 cox-5A zip-11 F58D5.5 Y80D4G.2 C50F4.6 sap-140 algn-5 Y45G5AM.9 mekk-3 C26H9A.3 fzr-1 hlh-11 his-37 dpy-27 sym-4 mtm-3 F22D3.4 arf-1 adm-2 Y105C5A.1272
Y105C5A.1268 gsa-1 F57G12.1 rpl-10a Y71F9AL.9 hyl-2 lsm-6 panl-3 arl-5 epc-1 Y111B2A.12 npp-14 cel-1 lin-23 C27C12.4 C27C12.1 hda-1 rps-16 mut-15 fib-1 flcn-1 ZC13.1 F28C10.3 fahd-1 ZK688.5
ppm-1.A pcyt-2.1 brc-1 ubql-1 pdi-3 lin-9 madf-9 cct-7 T10B5.4 dnbp-1 din-1 F55A11.6 hrpr-1 ril-1 acl-4 C06A6.2 rab-5 nmat-2 gsox-1 gpa-7 tba-2 C47B2.2 his-24 rsp-2 rsp-1
nhr-47 dnj-19 gpb-1 F44E5.17 lbp-9 gei-4 acer-1 sqd-1 R11.4 pir-2 lin-59 F40B5.2 act-4 B0205.1 T26A8.4 pdtf-1 vps-25 atx-2 ecps-1 Y25C1A.8 rpl-7 rab-11.1 mig-38 F40F11.3 daf-19
hmp-1 Y97E10AR.1 dhhc-3 clec-9 lin-46 R186.8 R186.3 hlh-30 Y43F8C.3 jhdm-1 spe-15 xbp-1 nfki-1 C09E7.7 tre-1 dad-1 ints-8 vha-1 sqv-3 ins-13 aco-2 Y87G2A.18 Y87G2A.1 eef-1B.1 F13C5.1
T22C1.11 klp-13 ubxn-3 F33H2.3 cec-1 prx-1 mgrn-1 nhr-40 kin-19 rpl-22 ify-1 pab-2 spd-5 npp-6 W09G10.9 saeg-1 F33H2.8 hrpk-1 mrps-28 mvk-1 ZC443.3 rgs-6 gldi-2 snx-1 phip-1
cids-2 ZC443.2 mans-3 eor-2 rab-14 nipi-3 vha-8 C17H12.2 mec-6 ucr-2.1 nmat-1 unc-14 K09B11.4 rbr-2 cyc-2.1 lgg-1 H05C05.2 nhr-255 pfn-2 akt-2 C33A11.2 C09G9.1 nhr-32 pqn-70 pde-4
Y8A9A.2 Y62F5A.12 tos-1 rme-1 maa-1 C18D11.3 R13A5.7 gob-1 rbc-1 Y37F4.1 nhr-48 paa-1 F48E8.8 F16B12.6 let-60 miz-1 rpl-18A Y17G9B.5 unc-11 xnd-1 madf-11 wdr-37 odr-1 F53C11.5 lin-13
W02B3.3 tim-1 Y75B8A.23 vig-1 aakg-5 F56C9.10 vha-11 Y38F2AL.12 tram-1 C24F3.2 cfim-2 dpy-22 egl-3 cpt-2 C08F8.9 casc-3 atfs-1 usp-4 cyn-8 B0286.1 stau-1 sec-22 mrpl-37 lin-38 T14B1.1
mdt-19 apb-1 hrg-1 rpm-1 mau-2 sdha-1 vha-3 C37C3.9 C37C3.2 C37C3.18 fau-1 rpl-39 C26F1.3 vab-10 hel-1 C26D10.4 fbxl-2 vps-60 F41E6.15 lec-2 rps-15A polh-1 F53A3.7 smg-8 mek-5
C37A2.8 npp-8 unc-60 oga-1 F53E2.2 otub-1 C25D7.9 C25D7.10 unc-37 grk-1 F19C6.2 ipla-3 R107.5 K04B12.2 col-181 F44E5.4 C14A11.9 F40E3.3 F18H3.1 dip-2 F54F2.6 htz-1 Y71G12B.31 unc-108 lam-1
W03F8.4 C04A2.15 daf-14 wapl-1 T22B7.7 apd-3 srp-7 gsp-2 K02A6.3 cls-2 unc-89 thk-1 rad-51 gpr-158 mdt-8 spds-1 Y46G5A.47 Y46G5A.18 ufd-2 rpms-1 lin-40 fbxa-75 F44E7.4 Y43F8B.2 snpc-3.4
F56H9.2 slrp-1 mrp-5 gclm-1 par-5 M117.3 pdi-2 vps-32.1 icd-1 C56C10.7 clu-1 prp-40 cdc-48.1 R07E3.4 cct-8 Y55F3AR.2 F21C10.10 sop-2 C03A3.2 epg-9 mak-2 taf-12 unc-16 ZK1098.12 wwp-1
srh-2 Y54G2A.26 nol-10 cec-5 pas-5 abts-1 sur-5 Y57G11C.5 sfxn-1.2 lir-3 snt-2 rps-29 pccb-1 F13H8.2 tra-3 dld-1 nspg-9 rbg-1 plp-2 fust-1 aak-2 nhr-35 ceh-39 T26C11.9 cash-1
C09H10.5 F37F2.2 F20D1.3 K04C1.2 crh-2 asb-2 ntl-11 Y54G11A.2 C06B8.7 sec-16A.2 icd-2 tmed-10 wrb-1 K10C3.4 ZC204.13 lgg-2 Y41D4A.6 Y41D4A.4 col-72 mdl-1 rps-23 dpm-3 pdhk-2 mbk-1 wts-1
T20F10.2 npp-18 aps-2 lin-42 W01C8.5 mrp-2 mek-1 ven-1 wrt-5 pcn-1 M01H9.3 unc-84 F15G9.5 num-1 mrpl-15 cmk-1 atp-3 F27C1.2 M60.6 spe-48 spgt-1 ztf-17 acs-19 D1046.2 lin-49
mlk-1 unc-76 snx-17 wdr-23 pdl-1 sta-1 sec-61.A rps-18 unc-33 nmy-2 eif-2Bgamma age-1 Y62E10A.3 taf-3 ZK154.4 ttc-4 cdc-14 C17G10.13 C17G10.1 lin-36 got-2.2 vdac-1 R05G6.5 fkh-7 C06A1.6
dnj-13 F54D5.9 C09E9.1 Y51B9A.5 ain-2 F53H4.6 allo-1 rps-15 F36A2.9 W06H8.6 spe-17 lsd-1 knl-2 ftt-2 ccch-1 prp-8 bath-42 sdc-2 atg-18 fubl-3 F55C7.2 nfya-1 dpsm-1 ttll-4 lfi-1
F47D12.9 rpl-37A bop-1 F07H5.13 let-526 arp-1 cox-6B nduc-2 Y71H2AM.20 pod-2 idhb-1 mrps-21 jmjd-1.2 F29B9.11 C03A3.1 T10B10.4 F53A2.9 set-26 tsr-2 fbxa-90 efl-1 rpl-14 clec-223 pdi-1 C14B1.2
asd-2 W04A8.6 W05H9.4 trap-1 lido-7 kcc-2 hmg-1.2 T22C1.1 W05H12.4 C01A2.1 mboa-7 git-1 bud-31 ccar-1 eef-2 clsp-1 klp-7 gcy-33 cpr-9 immt-1 eef-1G ctf-4 hrpf-1 F22D6.9 F22D6.8
pam-1 hmg-11 clec-140 T05A7.6 tent-5 F18A11.2 C14B9.3 gpc-2 F09C8.2 trf-2 lgl-1 F31E3.6 C26B2.7 Y50D4A.6 pfn-1 gcy-35 T04D3.5 mnk-1 nhr-49 rga-8 hst-6 scd-1 isp-1 islo-1 dhhc-9
nurf-1 lin-8 ptps-1 try-3 gsy-1 best-9 nbet-1 Y59E9AL.36 gei-8 F36A2.7 ubq-2 frg-1 ZK1010.2 dnj-5 sar-1 aqp-9 K12H6.12 rpl-34 ppm-1.H F26G1.15 F26G1.1 F44E7.5 rga-1 aars-1 Y75B12B.11
zip-1 nra-2 lin-53 E01G4.3 atg-9 rpl-13A lias-1 gtbp-1 glt-3 K08F4.3 rsd-3 T27A8.7 unc-23 set-20 sptf-3 spk-1 rheb-1 ran-1 dkc-1 B0464.9 hsp-1 hsp-16.41 hsp-16.2 imb-3 pqn-59
K04F10.7 tmbi-4 clec-196 nhr-64 nsun-1 F19B6.1 his-62 his-61 R04E5.8 bcat-1 Y54F10AR.1 sri-5 rsr-1 nhx-8 W02D3.4 W02D3.13 sre-47 his-68 his-67 alg-5 rme-4 rfc-4 eef-1A.1 cbpl-1 snap-1
cdk-11.2 mxl-3 ire-1 rpl-9 lpd-7 nhr-142 bag-1 suca-1 F44E7.9 toe-4 T02E1.2 rrf-2 maco-1 ZC8.6 div-1 cor-1 srh-71 T10D4.6 sav-1 patr-1 mrps-7 dna-2 Y57G11C.3 nsf-1 gly-12
adr-1 Y56A3A.33 mab-10 elpc-4 wdr-83 frm-10 C55A6.10 C55A6.1 rpl-36A nuo-1 nbs-1 C09H10.4 spat-2 sek-4 jkk-1 sym-3 ubc-9 F29B9.7 F29B9.5 gcy-28 dyn-1 F36D4.5 seip-1 sco-1 C01F1.6
chd-7 stn-1 Y39G8B.2 viln-1 pck-2 ubc-12 rbm-3.2 rbm-3.1 C09E7.4 xpo-1 uvs-1 ins-39 unc-97 gex-3 smap-1 tass-1 gmps-1 cap-2 F10D7.5 vang-1 jun-1 C16D2.1 Y53C12A.6 srh-89 F25E5.1
nrfl-1 spr-1 Y24D9A.7 saeg-2 kin-1 C15C6.3 unc-57 tbc-1 rsp-6 flwr-1 C33H5.13 dhhc-14 F17H10.1 utx-1 F41H10.3 lin-15B sre-23 hsp-25 M02D8.3 fbxb-58 T06E8.2 F57A8.1 rps-13 nfx-1 klc-2
W09B6.4 dyci-1 rml-4 T09B4.3 duo-3 Y53G8AM.2 gldi-8 C36B1.9 vps-45 rps-10 tmem-39 unc-69 unc-50 sas-7 ostf-4 chmp-7 mtm-5 Y34B4A.7 abhd-5.2 ZK1053.2 C47G2.4 B0034.1 hil-1 tctn-1 unc-22
ZK617.26 ztf-9 F38B7.3 F38B7.17 lst-4 gpap-1 scpr-1 mrpl-12 Y39A1A.22 Y39A1A.21 Y39A1A.20 citk-1 apt-9 row-1 swp-1 rpl-23 cacn-1 acdh-9 F28A10.13 pqn-42 rsu-1 wee-1.3 vav-1 Y53C12A.11 F46H5.3
